Compounds and their targets, DGIdb
Organism: Homo sapiens
Each line gives the genes, then the name.

KRAS (inhibitor; GuideToPharmacology); NRAS (JAX-CKB); HRAS (JAX-CKB) -> OPNURASIB
KRAS (modulator; GuideToPharmacology) -> AZD4625
KRAS (vaccine; TALC) -> RAS PEPTIDE CANCER VACCINE
KRT6A (TdgClinicalTrial) -> TD101
KYAT1 (DTC) -> INDOLE-3-ACETIC ACID
KYAT1 (DTC) -> TRANS-3-INDOLEACRYLIC ACID
L1CAM (TTD) -> JCAR023
L1CAM (TTD) -> CD171 specific CAR T cells expressing EGFRt
L3MBTL3 (agonist; GuideToPharmacology) -> UNC1215
LAG3 (TTD) -> IMP-321
LAG3 (TTD) -> GSK2831781
LAG3 (TTD) -> Anti-LAG3
LAG3 (antibody; GuideToPharmacology) -> RELATLIMAB
LAG3 (inhibitor; ChEMBL) -> FIANLIMAB
LAG3 (inhibitor; ChEMBL) -> MK-4280
LAG3 (inhibitor; ChEMBL, TTD) -> IERAMILIMAB
LAG3 (vaccine; ChEMBL) -> EFTILAGIMOD ALPHA
LAMA5 (NCI); IGF2 (NCI) -> RBC
LAMB3 (TTD) -> LAMB3-transduced autologous epidermal stem cells
LAMC2 (TTD) -> BST-1005
LANCL2 (GuideToPharmacology) -> BT-11
LANCL2 (GuideToPharmacology) -> NSC61610
LANCL2 (GuideToPharmacology); NFE2L2 (DTC); TAS2R4 (inhibitor; GuideToPharmacology) -> ABSCISIC ACID
LARS1 (inhibitor; ChEMBL) -> EPETRABOROLE
LATS1 (inhibitor; GuideToPharmacology) -> EXAMPLE 320 [WO2018198077A2]
LATS1 (inhibitor; GuideToPharmacology); AKT1 (inhibitor; GuideToPharmacology); LATS2 (inhibitor; GuideToPharmacology) -> A-674563
LATS1 (inhibitor; GuideToPharmacology); LATS2 (inhibitor; GuideToPharmacology) -> TRULI
LCAT (TTD) -> MEDI6012
LCK (inhibitor; GuideToPharmacology) -> LCK INHIBITOR
LCK (inhibitor; GuideToPharmacology); PTK6 (inhibitor; GuideToPharmacology) -> COMPOUND 19A [PMID: 21855335]
LCK (inhibitor; GuideToPharmacology); SRC (inhibitor; GuideToPharmacology) -> WH-4-023
LCT (NCI) -> DIMETHYLMYLERAN
LDHA (DTC) -> TETRAHYDRO-NAD
LDLR (DTC) -> PF-429242
LDLR (NCI) -> COLESTIPOL HYDROCHLORIDE
LDLR (NCI); SERPINC1 (activator; ChEMBL, TTD) -> HEPARIN CALCIUM
LDLR (PharmGKB); PCSK9 (PharmGKB); APOB (PharmGKB) -> INCLISIRAN
LEPR (agonist; ChEMBL) -> MIBAVADEMAB
LGALS1 (TTD) -> US8703720, Reference Compound 2
LGALS1 (TTD) -> US8703720, Reference Compound 1
